Gene list: Ventriculomegaly-cystic kidney disease ORPHA:443988
Species: Homo sapiens
Database: Enrichr library Orphanet Augmented 2021
Set type: genes associated with a disease
Resource: http://www.orphadata.org/

Genes (101):
ACTL6B, ADCYAP1R1, ADGRA1, AMER2, APC2, ASTN1, ATCAY, ATP1B2, B3GAT1, BRSK1, BSN, BTBD17, CACNA1B, CACNG7, CAMKV, CCDC177, CELF3, CELF5, CHRNA4, CHRNB2, CLVS2, CNTFR, CNTN2, COL26A1, CPLX2,
CRB2, CTNNA2, CTNND2, DCX, DPYSL5, ELAVL3, FBN3, GAL3ST3, GALNT17, GALNT8, GAP43, GDAP1L1, GNG3, GRIA4, GRIK3, GRIK5, GRM3, HRH3, IGDCC3, IGLON5, JPH3, JPH4, KCNC1, KCNIP1, KCNJ9,
KCNN1, KCNQ2, KIF1A, KIF5A, KLHDC8A, LINGO1, LIX1, LRRC3B, LRRC4B, LRRC55, LRRTM1, LY6H, MAPK4, MGAT3, NCAN, NKAIN4, NLGN3, NRXN1, NRXN2, NSG2, OLFM3, PCDH8, POU3F4, PSD, PSD2,
PTPN5, RFX4, RGS8, RIMS3, SALL3, SCRT1, SEMA5B, SEPTIN3, SEZ6L, SHISA7, SLC32A1, SLC35F1, SLC8A2, SLIT1, SORCS3, SOX1, ST8SIA3, STMN4, STX1B, TCEAL5, TMEM151B, TTBK1, TTYH1, UNC5D, XKR7,
ZDHHC22
